Organism: Candida parapsilosis CDC317
Source: Gene Ontology annotations
Aspect: cellular component
Evidence codes: IEA electronic annotation

Genes annotated directly (2):
- CPAR2_406030 (uncharacterized protein): located in, IEA
- VPS22 (ESCRT-II subunit protein): located in, IEA

Further genes annotated to more specific terms (3):
- CPAR2_700760 (exosome catalytic subunit)
- PAP1 (polynucleotide adenylyltransferase)
- RRP6 (exosome nuclease subunit)

GO term: nuclear body
Membraneless organelle present in the nucleoplasm and usually visible by confocal microscopy.
Identifier: GO:0016604
Parent terms: is a intracellular membraneless organelle; part of nucleoplasm
Child terms with annotated genes: nuclear exosome focus (4)
